# NECA

Organism: Homo sapiens
Source: DSigDB
Evidence: PubChem bioassay activity

Targets (9):
- AVPR1B (arginine vasopressin receptor 1B): Potency 1.9438 uM
- GRK2 (G protein-coupled receptor kinase 2)
- MAPK1 (mitogen-activated protein kinase 1): Potency 8.9125 uM
- NPY1R (neuropeptide Y receptor Y1)
- NPY2R (neuropeptide Y receptor Y2)
- RGS4 (regulator of G protein signaling 4)
- RXFP1 (relaxin family peptide receptor 1): Potency 0.3081 uM; Potency 1.2589 uM
- RXFP2 (relaxin family peptide receptor 2): Potency 0.9742 uM
- TRHR (thyrotropin releasing hormone receptor)
